liver regeneration
Sus scrofa, Gene Ontology annotations

The regrowth of lost or destroyed liver.

Identifier: GO:0097421
Parent terms: is a liver development; is a animal organ regeneration
Aspect: biological process
Evidence codes: ISS sequence or structural similarity

Genes annotated directly (1):
- IL6 (interleukin 6): involved in, ISS
